Organism: Mus musculus
Source: RegNetwork

Targets (97):
Abca1, Abcb4, Acadm, Actl6a, Actl6b, Agt, Alas1, Ankrd1, Apoa1, Arid1a, Baz1b, Ccn2, Cd36, Cdk8, Chaf1a, Cpt1a, Cpt2, Cyp1a1, Cyp4a12a, Cyp4a14, Cyp4a31, Cyp7a1, Ep300, Fabp1, Fabp4,
Fads1, Fdft1, Fhl2, G0s2, Gata4, Glipr1, Grhl1, Hdac3, Hif1a, Hmgcr, Hmgcs2, Med1, Med10, Med11, Med12, Med13, Med13l, Med14, Med15, Med16, Med17, Med18, Med19, Med21, Med23,
Med25, Med26, Med27, Med30, Med31, Med4, Med7, Ncoa3, Ncoa6, Nfya, Nfyc, Notch1, Npas2, Phf10, Plin2, Pparg, Ppargc1a, Rbpj, Rxra, Sin3b, Slc27a1, Smad1, Smad4, Smarca2, Smarca4,
Smarcb1, Smarcc1, Smarcc2, Smarcd1, Smarcd2, Smarce1, Sp1, Srebf1, Srebf2, Sult2a6, Sult2a8, Tbl1xr1, Tead3, Tead4, Tgs1, Tiam2, Tnfrsf21, Top2b, Trib3, Txnrd1, Wwtr1, Yap1

Regulator: Smarcd3 (SWI/SNF related BAF chromatin remodeling complex subunit D3)
